Compounds and their targets, Probes & Drugs
Organism: Homo sapiens
Each line gives the genes, then the name.

FBA1 (covalent; biochemical pActivity 6.58) -> PD224848
FBA1 (covalent; biochemical pActivity 6.89) -> PD225106
FBA1 (covalent; biochemical pActivity 6.92); UREA (biochemical pActivity 5.28); UREB (biochemical pActivity 5.28) -> PD225112
FBA1 (covalent; biochemical pActivity 6.93); REP (biochemical pActivity 6.44); METAP2 (biochemical pActivity 6.5) -> PD225094
FBA1 (covalent; biochemical pActivity 6.95) -> PD224836
FBA1 (covalent; biochemical pActivity 6.96) -> PD225107
FBA1 (covalent; biochemical pActivity 7.0) -> PD225113
FBA1 (covalent; biochemical pActivity 7.01) -> PD225095
FBA1 (covalent; biochemical pActivity 7.02) -> PD225098
FBA1 (covalent; biochemical pActivity 7.03) -> PD225108
FBA1 (covalent; biochemical pActivity 7.07) -> PD225111
FBA1 (covalent; biochemical pActivity 7.08) -> PD225101
FBA1 (covalent; biochemical pActivity 7.08) -> PD225115
FBA1 (covalent; biochemical pActivity 7.08); REP (biochemical pActivity 5.56) -> SARS-CoV-2-IN-7
FBA1 (covalent; biochemical pActivity 7.12) -> PD225116
FBA1 (covalent; biochemical pActivity 7.14) -> PD225097
FBA1 (covalent; biochemical pActivity 7.22) -> PD225102
FBA1 (covalent; biochemical pActivity 7.34) -> PD225114
FBA1 (covalent; biochemical pActivity 7.41) -> PD225109
FBA1 (covalent; biochemical pActivity 7.42) -> PD225104
FBA1 (covalent; biochemical pActivity 7.51) -> PD225110
FBA1 (covalent; biochemical pActivity 7.76) -> PD225100
FBP1 (biochemical pActivity 4.8) -> P2NP
FBP1 (biochemical pActivity 4.8) -> (E)-1-Methoxy-4-(2-nitrovinyl)benzene
FBP1 (biochemical pActivity 4.82) -> PD179859
FBP1 (biochemical pActivity 4.82); EGFR (cellular pActivity 5.0) -> PD181648
FBP1 (biochemical pActivity 4.83) -> PD178847
FBP1 (biochemical pActivity 4.89) -> PD180887
FBP1 (biochemical pActivity 4.92); ATIC (biochemical pActivity 4.6) -> AICA Ribonucleotide
FBP1 (biochemical pActivity 5.06); NANH (biochemical pActivity 5.85); REP (biochemical pActivity 4.48) -> HERBACETIN
FBP1 (biochemical pActivity 5.11) -> PD186950
FBP1 (biochemical pActivity 5.12) -> PD184075
FBP1 (biochemical pActivity 5.47) -> FBPase-1 inhibitor-1
FBP1 (biochemical pActivity 5.96) -> FBPase-IN-2
FBP1 (biochemical pActivity 6.0) -> PD007586
FBP1 (biochemical pActivity 6.24) -> PD005398
FBP1 (biochemical pActivity 7.05) -> PD083175
FBP1 (biochemical pActivity 7.56) -> MB07729
FBP1 (biochemical pActivity 7.8) -> MB05032
FBP1 (biochemical pActivity 8.0); FBP2 (modulator) -> Managlinat dialanetil
